# pulmonary sclerosing hemangioma

Organism: Homo sapiens
Source: Harmonizome dataset DISEASES Text-mining Gene-Disease Association Evidence Scores
Set type: disease
Association: gene-disease associations from automated text-mining of biomedical literature
Measurement: association by text-mining

Genes (28):
- NKX2-1 (NK2 homeobox 1)
- SFTPB (surfactant protein B)
- SYP (synaptophysin)
- CHGA (chromogranin A)
- PGK1 (phosphoglycerate kinase 1)
- CTNND1 (catenin delta 1)
- KRT7 (keratin 7)
- F8 (coagulation factor VIII)
- NAPSA (napsin A aspartic peptidase)
- CALB2 (calbindin 2)
- PRIMA1 (proline rich membrane anchor 1)
- CDH1 (cadherin 1)
- KRT5 (keratin 5)
- AXIN1 (axin 1)
- ANOS1 (anosmin 1)
- HOXD9 (homeobox D9)
- CD34 (CD34 molecule)
- AR (androgen receptor)
- SMUG1 (single-strand-selective monofunctional uracil-DNA glycosylase 1)
- FOXM1 (forkhead box M1)
- ENO2 (enolase 2)
- PTGER4 (prostaglandin E receptor 4)
- NCAM1 (neural cell adhesion molecule 1)
- SERPINA1 (serpin family A member 1)
- RASSF1 (Ras association domain family member 1)
- HBA1 (hemoglobin subunit alpha 1)
- CALCA (calcitonin related polypeptide alpha)
- HBA2 (hemoglobin subunit alpha 2)
